melanocyte migration (GO:0097324)
Danio rerio, FishEnrichr library GO Biological Process GeneRIF Predicted zscore

Set type: genes predicted for the term from their co-expression with genes already linked to it

Genes (91):
- ism1 (isthmin 1)
- smo (smoothened, frizzled class receptor)
- hes3 (hes family bHLH transcription factor 3)
- ddx39ab (DExD-box helicase 39Ab)
- sox19a (SRY-box transcription factor 19a)
- wls (Wnt ligand secretion mediator)
- cdk2 (cyclin dependent kinase 2)
- yap1 (Yes1 associated transcriptional regulator)
- prpf8 (pre-mRNA processing factor 8)
- dhx16 (DEAH-box helicase 16)
- ror2 (receptor tyrosine kinase-like orphan receptor 2)
- ncaph (non-SMC condensin I complex, subunit H)
- esco2 (establishment of sister chromatid cohesion N-acetyltransferase 2)
- nucleolin (nucleolin multifunctional protein)
- ybx1 (Y box binding protein 1)
- vangl2 (VANGL planar cell polarity protein 2)
- elavl1a (ELAV like RNA binding protein 1a)
- stm (starmaker)
- mthfd1b (methylenetetrahydrofolate dehydrogenase (NADP+ dependent) 1b)
- fermt2 (FERM domain containing kindlin 2)
- pou5f3 (POU domain, class 5, transcription factor 3)
- pcna (proliferating cell nuclear antigen)
- ccnd1 (cyclin D1)
- etv4 (ETS variant transcription factor 4)
- arf1 (ARF GTPase 1)
- septin9a (septin 9a)
- nog1 (noggin 1)
- wee1 (WEE1 G2 checkpoint kinase)
- sae1 (SUMO1 activating enzyme subunit 1)
- rad21a (RAD21 cohesin complex component a)
- nom1 (nucleolar protein with MIF4G domain 1)
- tdgf1 (teratocarcinoma-derived growth factor 1)
- dvl2 (dishevelled segment polarity protein 2)
- hdac1 (histone deacetylase 1)
- sox11b (SRY-box transcription factor 11b)
- ryk (receptor like tyrosine kinase)
- ctcf (CCCTC-binding factor (zinc finger protein))
- ajuba (ajuba LIM protein)
- ctnna1 (catenin alpha 1)
- fgfr1a (fibroblast growth factor receptor 1a)
- tbx16 (T-box transcription factor 16)
- gspt1l (G1 to S phase transition 1, like)
- plin6 (perilipin 6)
- slc43a1a (solute carrier family 43 member 1a)
- pip5k1aa (phosphatidylinositol-4-phosphate 5-kinase, type I, alpha, a)
- ddx46 (DEAD-box helicase 46)
- dhfr (dihydrofolate reductase)
- ssrp1a (structure specific recognition protein 1a)
- id1 (inhibitor of DNA binding 1, HLH protein)
- mitfa (melanocyte inducing transcription factor a)
- amotl2a (angiomotin like 2a)
- sall4 (spalt-like transcription factor 4)
- foxa3 (forkhead box A3)
- wnt5b (wingless-type MMTV integration site family, member 5b)
- gar1 (GAR1 ribonucleoprotein)
- akap12b (A-kinase anchoring protein 12b)
- lbr (lamin B receptor)
- utp25 (UTP25 small subunit processor component)
- gna13b (G protein subunit alpha 13b)
- chrd (chordin)
- slc16a1b (solute carrier family 16 member 1b)
- rac1a (Rac family small GTPase 1a)
- smarca4a (SWI/SNF related BAF chromatin remodeling complex subunit ATPase 4a)
- kri1 (KRI1 homolog)
- tp53 (tumor protein p53)
- efnb2b (ephrin B2b)
- fzd7a (frizzled class receptor 7a)
- pes1 (pescadillo ribosomal biogenesis factor 1)
- paics (phosphoribosylaminoimidazole carboxylase, phosphoribosylaminoimidazole succinocarboxamide synthetase)
- lft2 (lefty2)
- lft1 (lefty1)
- cdt1 (chromatin licensing and DNA replication factor 1)
- gpc4 (glypican 4)
- snu13b (SNU13 homolog, small nuclear ribonucleoprotein b (U4/U6.U5))
- itga5 (integrin subunit alpha 5)
- pmela (premelanosome protein a)
- metap2b (methionyl aminopeptidase 2b)
- fbl (fibrillarin rRNA 2'-O-methyltransferase)
- smtlb (somatolactin beta)
- pcdh18b (protocadherin 18b)
- gsc (goosecoid)
- eif4ebp3l (eukaryotic translation initiation factor 4E binding protein 3, like)
- snai1a (snail family zinc finger 1a)
- gata6 (GATA binding protein 6)
- ephb4b (eph receptor B4b)
- hcfc1a (host cell factor C1a)
- gh1 (growth hormone 1)
- actl6a (actin like 6A)
- selenoh (selenoprotein H)
- nolc1 (nucleolar and coiled-body phosphoprotein 1)
- slc45a2 (solute carrier family 45 member 2)
